Organism: Homo sapiens
Source: TFLink, small- and large-scale evidence (part 5 of 5)

Targets, continued:
SPIB, SPICE1, SPIDR, SPIN1, SPIN2A, SPIN2B, SPIN3, SPIN4, SPINDOC, SPINK1, SPINK13, SPINK2, SPINK4, SPINK5, SPINK7, SPINK8, SPINK9, SPINT1, SPINT2, SPINT3, SPINT4, SPIRE1, SPIRE2, SPMAP2, SPMAP2L,
SPMIP10, SPMIP2, SPMIP3, SPMIP4, SPMIP5, SPMIP6, SPMIP7, SPMIP8, SPMIP9, SPN, SPNS1, SPNS2, SPNS3, SPO11, SPOCD1, SPOCK1, SPOCK2, SPOCK3, SPON1, SPON2, SPOP, SPOPL, SPOUT1, SPP1, SPP2,
SPPL2A, SPPL2B, SPPL2C, SPPL3, SPR, SPRED1, SPRED2, SPRED3, SPRING, SPRR1A, SPRR1B, SPRR2A, SPRR2B, SPRR2D, SPRR2E, SPRTN, SPRY1, SPRY2, SPRY3, SPRY4, SPRYD3, SPRYD4, SPRYD7, SPSB1, SPSB2,
SPSB3, SPSB4, SPTA1, SPTAN1, SPTB, SPTBN1, SPTBN2, SPTBN4, SPTBN5, SPTLC1, SPTLC2, SPTLC3, SPTSSA, SPTSSB, SPTY2D1, SPX, SQLE, SQOR, SQSTM1, SRA1, SRARP, SRBD1, SRC, SRCAP, SRCIN1,
SRD5A1, SRD5A2, SRD5A3, SREBF1, SREBF2, SREK1, SREK1IP1, SRF, SRFBP1, SRGAP1, SRGAP2, SRGAP2B, SRGAP2C, SRGAP3, SRGN, SRI, SRL, SRM, SRP14, SRP19, SRP54, SRP68, SRP72, SRP9, SRPK1,
SRPK2, SRPK3, SRPRA, SRPRB, SRPX, SRR, SRRD, SRRM1, SRRM2, SRRM3, SRRM4, SRRM5, SRRT, SRSF1, SRSF10, SRSF11, SRSF12, SRSF2, SRSF3, SRSF4, SRSF5, SRSF6, SRSF7, SRSF8, SRSF9,
SRXN1, SS18, SS18L1, SS18L2, SSB, SSBP1, SSBP2, SSBP3, SSBP4, SSC4D, SSC5D, SSH1, SSH2, SSH3, SSMEM1, SSNA1, SSPN, SSPOP, SSR1, SSR2, SSR3, SSR4, SSRP1, SST, SSTR1,
SSTR2, SSTR3, SSTR4, SSTR5, SSU72, SSU72L6, SSUH2, SSX2IP, SSX5, ST13, ST14, ST18, ST20, ST3GAL1, ST3GAL2, ST3GAL3, ST3GAL4, ST3GAL5, ST3GAL6, ST6GAL1, ST6GAL2, ST6GALNAC1, ST6GALNAC2, ST6GALNAC3, ST6GALNAC4,
ST6GALNAC5, ST6GALNAC6, ST7, ST7L, ST8SIA1, ST8SIA2, ST8SIA3, ST8SIA4, ST8SIA5, ST8SIA6, STAB1, STAB2, STAC, STAC2, STAC3, STAG1, STAG2, STAG3, STAM, STAM2, STAMBP, STAMBPL1, STAP1, STAP2, STAR,
STARD10, STARD13, STARD3, STARD3NL, STARD4, STARD5, STARD6, STARD7, STARD8, STARD9, STAT1, STAT2, STAT3, STAT5A, STAT5B, STAT6, STATH, STAU1, STAU2, STBD1, STC1, STC2, STEAP1, STEAP1B, STEAP2,
STEAP3, STEAP4, STEEP1, STH, STIL, STIM1, STIM2, STIMATE, STIMATE-MUSTN1, STING1, STIP1, STK10, STK11, STK11IP, STK16, STK17A, STK17B, STK24, STK25, STK26, STK3, STK31, STK32A, STK32B, STK32C,
STK33, STK35, STK36, STK38, STK38L, STK39, STK4, STK40, STKLD1, STMN1, STMN2, STMN3, STMN4, STMND1, STMP1, STN1, STOM, STOML1, STOML2, STOML3, STON1, STON2, STOX1, STOX2, STPG1,
STPG2, STPG3, STPG4, STRA6, STRA8, STRADA, STRADB, STRAP, STRBP, STRIP1, STRIP2, STRN, STRN3, STRN4, STS, STT3A, STT3B, STUB1, STUM, STX10, STX11, STX12, STX16, STX16-NPEPL1, STX17,
STX18, STX19, STX1A, STX1B, STX2, STX3, STX4, STX5, STX6, STX7, STX8, STXBP1, STXBP2, STXBP3, STXBP4, STXBP5, STXBP5L, STXBP6, STYK1, STYX, STYXL1, STYXL2, SUB1, SUCLA2, SUCLG1,
SUCLG2, SUCNR1, SUCO, SUDS3, SUFU, SUGCT, SUGP1, SUGP2, SUGT1, SULF1, SULF2, SULT1A1, SULT1A2, SULT1B1, SULT1C2, SULT1C3, SULT1C4, SULT1E1, SULT2A1, SULT2B1, SULT4A1, SULT6B1, SUMF1, SUMF2, SUMO1,
SUMO2, SUMO3, SUMO4, SUN1, SUN2, SUN3, SUN5, SUOX, SUPT16H, SUPT20H, SUPT3H, SUPT4H1, SUPT5H, SUPT6H, SUPT7L, SUPV3L1, SURF1, SURF2, SURF4, SURF6, SUSD1, SUSD2, SUSD3, SUSD4, SUSD5,
SUSD6, SUV39H1, SUV39H2, SUZ12, SV2A, SV2B, SV2C, SVBP, SVEP1, SVIL, SVIP, SVOP, SVOPL, SWAP70, SWI5, SWSAP1, SWT1, SYAP1, SYBU, SYCE1, SYCE1L, SYCE2, SYCE3, SYCN, SYCP1,
SYCP2, SYCP2L, SYCP3, SYDE1, SYDE2, SYF2, SYK, SYMPK, SYN1, SYN2, SYN3, SYNC, SYNCRIP, SYNDIG1L, SYNE1, SYNE2, SYNE3, SYNE4, SYNGAP1, SYNGR1, SYNGR2, SYNGR3, SYNGR4, SYNJ1, SYNJ2,
SYNJ2BP, SYNJ2BP-COX16, SYNM, SYNPO, SYNPO2, SYNPO2L, SYNRG, SYP, SYPL1, SYPL2, SYS1, SYS1-DBNDD2, SYSRN, SYT1, SYT10, SYT11, SYT12, SYT13, SYT14, SYT16, SYT17, SYT2, SYT3, SYT4, SYT5,
SYT6, SYT7, SYT8, SYT9, SYTL1, SYTL2, SYTL3, SYTL4, SYTL5, SYVN1, SZRD1, SZT2, TAAR1, TAAR5, TAAR9, TAB1, TAB2, TAB3, TAC1, TAC3, TAC4, TACC1, TACC2, TACC3, TACO1,
TACR1, TACR2, TACR3, TACSTD2, TADA1, TADA2B, TADA3, TAF1, TAF10, TAF11, TAF12, TAF13, TAF15, TAF1A, TAF1B, TAF1C, TAF1D, TAF2, TAF3, TAF4, TAF4B, TAF5, TAF5L, TAF6, TAF6L,
TAF7, TAF7L, TAF8, TAF9, TAF9B, TAFA2, TAFA3, TAFA4, TAFA5, TAFAZZIN, TAGAP, TAGLN, TAGLN2, TAL1, TAL2, TALDO1, TAMALIN, TAMM41, TANC1, TANC2, TANGO2, TANGO6, TANK, TAOK1, TAOK2,
TAOK3, TAP1, TAP2, TAPBP, TAPBPL, TAPT1, TARBP1, TARBP2, TARDBP, TARM1, TARS1, TARS2, TARS3, TAS1R1, TAS1R3, TAS2R1, TAS2R14, TAS2R16, TAS2R40, TAS2R41, TAS2R5, TAS2R60, TAS2R7, TASL, TASOR,
TASOR2, TASP1, TATDN1, TATDN2, TATDN3, TAX1BP1, TAX1BP3, TBATA, TBC1D1, TBC1D10A, TBC1D10B, TBC1D10C, TBC1D12, TBC1D13, TBC1D14, TBC1D15, TBC1D16, TBC1D17, TBC1D19, TBC1D2, TBC1D20, TBC1D21, TBC1D22A, TBC1D22B, TBC1D23,
TBC1D24, TBC1D25, TBC1D2B, TBC1D30, TBC1D31, TBC1D32, TBC1D4, TBC1D5, TBC1D7, TBC1D8, TBC1D8B, TBC1D9, TBC1D9B, TBCA, TBCB, TBCC, TBCCD1, TBCD, TBCE, TBCEL, TBCK, TBK1, TBKBP1, TBL1X, TBL1XR1,
TBL1Y, TBL2, TBL3, TBP, TBPL1, TBPL2, TBR1, TBX1, TBX10, TBX15, TBX18, TBX19, TBX2, TBX20, TBX21, TBX3, TBX4, TBX5, TBX6, TBXA2R, TBXAS1, TBXT, TC2N, TCAF1, TCAF2,
TCAF2C, TCAIM, TCAP, TCEA1, TCEA2, TCEA3, TCEAL1, TCEAL3, TCEAL4, TCEAL8, TCEAL9, TCEANC, TCEANC2, TCERG1, TCF12, TCF15, TCF19, TCF20, TCF24, TCF25, TCF3, TCF4, TCF7, TCF7L1, TCF7L2,
TCFL5, TCHHL1, TCHP, TCIM, TCIRG1, TCL1A, TCN1, TCN2, TCOF1, TCP1, TCP10L, TCP11, TCP11L1, TCP11L2, TCTA, TCTN1, TCTN2, TCTN3, TDG, TDH, TDO2, TDP1, TDP2, TDRD1, TDRD10,
TDRD12, TDRD15, TDRD3, TDRD5, TDRD6, TDRD7, TDRD9, TDRKH, TDRP, TEAD1, TEAD2, TEAD3, TEAD4, TEC, TECPR1, TECPR2, TECR, TECTA, TEDC1, TEDC2, TEF, TEFM, TEK, TEKT1, TEKT3,
TEKT4, TEKT5, TELO2, TEN1, TENM1, TENM2, TENM3, TENM4, TENT2, TENT4A, TENT4B, TENT5A, TENT5B, TENT5C, TENT5D, TEP1, TEPSIN, TERB1, TERB2, TERF1, TERF2, TERF2IP, TERT, TES, TESC,
TESK1, TESK2, TESMIN, TESPA1, TET1, TET2, TET3, TEX10, TEX101, TEX12, TEX13A, TEX13D, TEX14, TEX15, TEX19, TEX2, TEX22, TEX261, TEX264, TEX28, TEX30, TEX36, TEX38, TEX44, TEX48,
TEX52, TEX53, TEX54, TEX55, TEX56P, TEX9, TF, TFAM, TFAP2A, TFAP2B, TFAP2C, TFAP2D, TFAP4, TFB1M, TFB2M, TFCP2, TFCP2L1, TFDP1, TFDP2, TFE3, TFEB, TFEC, TFF1, TFF2, TFF3,
TFG, TFIP11, TFPI, TFPI2, TFPT, TFR2, TFRC, TG, TGDS, TGFA, TGFB1, TGFB1I1, TGFB2, TGFB3, TGFBI, TGFBR1, TGFBR2, TGFBR3, TGFBR3L, TGFBRAP1, TGIF1, TGIF2, TGIF2-RAB5IF, TGM1, TGM2,
TGM3, TGM4, TGM5, TGM6, TGM7, TGOLN2, TGS1, TH, THADA, THAP1, THAP10, THAP11, THAP12, THAP2, THAP3, THAP4, THAP5, THAP6, THAP7, THAP8, THAP9, THBD, THBS1, THBS2, THBS3,
THBS4, THEM4, THEM5, THEM6, THEMIS, THEMIS2, THG1L, THNSL1, THNSL2, THOC1, THOC2, THOC3, THOC5, THOC6, THOC7, THOP1, THRA, THRAP3, THRB, THRSP, THSD1, THSD4, THSD7A, THSD7B, THSD8,
THTPA, THUMPD1, THUMPD2, THUMPD3, THY1, THYN1, TIA1, TIAL1, TIAM1, TIAM2, TICAM1, TICAM2, TICRR, TIE1, TIFA, TIFAB, TIGAR, TIGD1, TIGD2, TIGD3, TIGD4, TIGD5, TIGD6, TIGD7, TIGIT,
TIMCC, TIMELESS, TIMM10, TIMM10B, TIMM13, TIMM17A, TIMM17B, TIMM21, TIMM22, TIMM23, TIMM23B, TIMM29, TIMM44, TIMM50, TIMM8A, TIMM8B, TIMM9, TIMMDC1, TIMP1, TIMP2, TIMP3, TINAG, TINAGL1, TINCR, TINF2,
TIPARP, TIPE1, TIPE2, TIPE3, TIPIN, TIPRL, TIRAP, TJAP1, TJP1, TJP2, TJP3, TK1, TK2, TKFC, TKT, TKTL1, TKTL2, TLCD1, TLCD2, TLCD3A, TLCD3B, TLCD4, TLCD4-RWDD3, TLCD5, TLDC2,
TLE1, TLE2, TLE3, TLE4, TLE5, TLE6, TLK1, TLK2, TLL1, TLL2, TLN1, TLN2, TLNRD1, TLR1, TLR10, TLR2, TLR3, TLR4, TLR5, TLR6, TLR7, TLR9, TLX1, TLX2, TLX3,
TM2D1, TM2D2, TM2D3, TM4SF1, TM4SF18, TM4SF19, TM4SF4, TM4SF5, TM6SF1, TM6SF2, TM7SF2, TM7SF3, TM9SF1, TM9SF2, TM9SF3, TM9SF4, TMA16, TMA7, TMBIM1, TMBIM4, TMBIM6, TMC1, TMC3, TMC4, TMC5,
TMC6, TMC7, TMC8, TMCC1, TMCC2, TMCC3, TMCO1, TMCO2, TMCO4, TMCO5A, TMCO6, TMED1, TMED10, TMED2, TMED3, TMED4, TMED5, TMED6, TMED7, TMED8, TMED9, TMEFF1, TMEFF2, TMEM100, TMEM101,
TMEM102, TMEM105, TMEM106A, TMEM106B, TMEM106C, TMEM107, TMEM108, TMEM109, TMEM11, TMEM114, TMEM115, TMEM116, TMEM117, TMEM119, TMEM120A, TMEM120B, TMEM121, TMEM121B, TMEM123, TMEM125, TMEM126A, TMEM126B, TMEM127, TMEM128, TMEM129,
TMEM130, TMEM131, TMEM131L, TMEM132A, TMEM132B, TMEM132D, TMEM132E, TMEM134, TMEM135, TMEM138, TMEM139, TMEM140, TMEM141, TMEM143, TMEM144, TMEM145, TMEM147, TMEM14A, TMEM14B, TMEM14C, TMEM14EP, TMEM150A, TMEM150B, TMEM150C, TMEM151B,
TMEM154, TMEM156, TMEM158, TMEM160, TMEM161A, TMEM161B, TMEM163, TMEM164, TMEM165, TMEM167A, TMEM167B, TMEM168, TMEM169, TMEM17, TMEM170A, TMEM170B, TMEM174, TMEM175, TMEM177, TMEM178A, TMEM178B, TMEM179B, TMEM18, TMEM181, TMEM182,
TMEM183A, TMEM184A, TMEM184B, TMEM184C, TMEM185A, TMEM185B, TMEM186, TMEM187, TMEM191C, TMEM192, TMEM198, TMEM200A, TMEM200B, TMEM201, TMEM202, TMEM203, TMEM204, TMEM205, TMEM207, TMEM208, TMEM209, TMEM210, TMEM212, TMEM213, TMEM214,
TMEM215, TMEM216, TMEM217, TMEM218, TMEM219, TMEM220, TMEM221, TMEM222, TMEM223, TMEM225B, TMEM229A, TMEM229B, TMEM230, TMEM231, TMEM232, TMEM233, TMEM234, TMEM236, TMEM237, TMEM238, TMEM238L, TMEM239, TMEM240, TMEM242, TMEM243,
TMEM244, TMEM245, TMEM247, TMEM248, TMEM25, TMEM250, TMEM252, TMEM253, TMEM254, TMEM255A, TMEM255B, TMEM256, TMEM256-PLSCR3, TMEM258, TMEM259, TMEM26, TMEM260, TMEM263, TMEM265, TMEM266, TMEM267, TMEM268, TMEM269, TMEM270, TMEM272,
TMEM273, TMEM275, TMEM278, TMEM33, TMEM35B, TMEM37, TMEM38A, TMEM38B, TMEM39A, TMEM39B, TMEM40, TMEM41A, TMEM41B, TMEM42, TMEM43, TMEM44, TMEM45A, TMEM45B, TMEM47, TMEM50A, TMEM50B, TMEM51, TMEM52, TMEM52B, TMEM53,
TMEM54, TMEM59, TMEM59L, TMEM60, TMEM62, TMEM63A, TMEM63B, TMEM63C, TMEM64, TMEM65, TMEM67, TMEM68, TMEM69, TMEM70, TMEM71, TMEM72, TMEM74, TMEM74B, TMEM78, TMEM79, TMEM80, TMEM82, TMEM86A, TMEM86B, TMEM87A,
TMEM87B, TMEM89, TMEM8B, TMEM9, TMEM91, TMEM92, TMEM94, TMEM97, TMEM98, TMEM9B, TMF1, TMIGD1, TMIGD2, TMIGD3, TMLHE, TMOD1, TMOD2, TMOD3, TMOD4, TMPO, TMPPE, TMPRSS11A, TMPRSS11B, TMPRSS11D, TMPRSS11F,
TMPRSS12, TMPRSS13, TMPRSS15, TMPRSS2, TMPRSS3, TMPRSS4, TMPRSS5, TMPRSS6, TMPRSS7, TMPRSS9, TMSB10, TMSB4X, TMSB4Y, TMT1A, TMT1B, TMTC1, TMTC2, TMTC3, TMTC4, TMUB1, TMUB2, TMX1, TMX2, TMX3, TMX4,
TNC, TNFAIP1, TNFAIP2, TNFAIP3, TNFAIP6, TNFAIP8, TNFRSF10A, TNFRSF10B, TNFRSF10C, TNFRSF10D, TNFRSF11A, TNFRSF11B, TNFRSF12A, TNFRSF13B, TNFRSF13C, TNFRSF14, TNFRSF18, TNFRSF19, TNFRSF1A, TNFRSF1B, TNFRSF21, TNFRSF25, TNFRSF4, TNFRSF6B, TNFRSF8,
TNFRSF9, TNFSF10, TNFSF11, TNFSF12, TNFSF13, TNFSF13B, TNFSF14, TNFSF15, TNFSF18, TNFSF4, TNFSF8, TNFSF9, TNIK, TNIP1, TNIP2, TNIP3, TNK1, TNK2, TNKS, TNKS2, TNMD, TNN, TNNC1, TNNC2, TNNI1,
TNNI2, TNNI3, TNNI3K, TNNT1, TNNT2, TNNT3, TNPO1, TNPO2, TNPO3, TNR, TNRC18, TNRC6A, TNRC6B, TNRC6C, TNS1, TNS2, TNS3, TNS4, TNXB, TOB1, TOB2, TOE1, TOGARAM1, TOGARAM2, TOLLIP,
TOM1, TOM1L1, TOM1L2, TOMM20, TOMM20L, TOMM22, TOMM34, TOMM40, TOMM40L, TOMM5, TOMM6, TOMM7, TOMM70, TONSL, TOP1, TOP1MT, TOP2A, TOP2B, TOP3A, TOP3B, TOP6BL, TOPBP1, TOPORS, TOR1A, TOR1AIP1,
TOR1AIP2, TOR1B, TOR2A, TOR3A, TOR4A, TOX, TOX2, TOX4, TP53, TP53AIP1, TP53BP1, TP53BP2, TP53I11, TP53I13, TP53I3, TP53INP1, TP53INP2, TP53RK, TP53TG5, TP63, TP73, TPBG, TPBGL, TPCN1, TPCN2,
TPD52, TPD52L1, TPD52L2, TPGS1, TPGS2, TPH1, TPH2, TPI1, TPK1, TPM1, TPM2, TPM3, TPM4, TPMT, TPO, TPP1, TPP2, TPPP, TPPP3, TPR, TPRA1, TPRG1, TPRG1L, TPRKB, TPRN,
TPSAB1, TPSB2, TPSD1, TPSG1, TPST1, TPST2, TPT1, TPX2, TRA2A, TRA2B, TRABD, TRABD2A, TRABD2B, TRAC, TRADD, TRAF1, TRAF2, TRAF3, TRAF3IP2, TRAF3IP3, TRAF4, TRAF5, TRAF6, TRAF7, TRAFD1,
TRAIP, TRAJ10, TRAJ11, TRAJ12, TRAJ14, TRAJ17, TRAJ18, TRAJ19, TRAJ2, TRAJ22, TRAJ23, TRAJ24, TRAJ25, TRAJ26, TRAJ27, TRAJ29, TRAJ3, TRAJ30, TRAJ31, TRAJ35, TRAJ36, TRAJ37, TRAJ38, TRAJ4, TRAJ40,
TRAJ41, TRAJ42, TRAJ43, TRAJ44, TRAJ49, TRAJ50, TRAJ52, TRAJ53, TRAJ54, TRAJ59, TRAJ6, TRAJ61, TRAJ7, TRAK1, TRAK2, TRAM1, TRAM1L1, TRAM2, TRANK1, TRAP1, TRAPPC1, TRAPPC10, TRAPPC11, TRAPPC12, TRAPPC13,
TRAPPC14, TRAPPC2, TRAPPC2B, TRAPPC2L, TRAPPC3, TRAPPC3L, TRAPPC4, TRAPPC5, TRAPPC6A, TRAPPC6B, TRAPPC8, TRAPPC9, TRARG1, TRAV1-2, TRAV10, TRAV12-2, TRAV12-3, TRAV13-1, TRAV13-2, TRAV14DV4, TRAV18, TRAV2, TRAV20, TRAV21, TRAV22,
TRAV23DV6, TRAV25, TRAV26-2, TRAV29DV5, TRAV3, TRAV36DV7, TRAV38-1, TRAV4, TRAV40, TRAV41, TRAV5, TRAV6, TRAV7, TRAV8-1, TRAV8-2, TRAV8-3, TRAV8-4, TRAV8-6, TRAV9-2, TRBC2, TRBJ1-3, TRBJ1-4, TRBJ1-5, TRBJ2-1, TRBJ2-2,
TRBJ2-2P, TRBJ2-5, TRBJ2-6, TRBJ2-7, TRBV10-3, TRBV12-3, TRBV12-4, TRBV12-5, TRBV13, TRBV18, TRBV19, TRBV2, TRBV20-1, TRBV20OR9-2, TRBV23-1, TRBV24-1, TRBV25-1, TRBV27, TRBV3-1, TRBV30, TRBV4-1, TRBV5-3, TRBV5-5, TRBV5-6, TRBV5-7,
TRBV6-2, TRBV6-5, TRBV6-6, TRBV6-7, TRBV7-1, TRBV7-2, TRBV7-3, TRBV7-9, TRBV9, TRDC, TRDJ1, TRDJ4, TRDMT1, TRDN, TRDV1, TRDV2, TREH, TREM1, TREM2, TREML1, TREML2, TRERF1, TREX1, TREX2, TRGJ1,
TRGJP, TRGJP1, TRGJP2, TRGV1, TRGV10, TRGV11, TRGV2, TRGV3, TRGV4, TRGV5, TRGV8, TRGV9, TRHDE, TRHR, TRIAP1, TRIB1, TRIB2, TRIB3, TRIM10, TRIM11, TRIM13, TRIM14, TRIM15, TRIM16, TRIM16L,
TRIM17, TRIM2, TRIM21, TRIM22, TRIM23, TRIM24, TRIM25, TRIM26, TRIM27, TRIM28, TRIM29, TRIM3, TRIM31, TRIM32, TRIM33, TRIM34, TRIM35, TRIM36, TRIM37, TRIM38, TRIM39, TRIM4, TRIM40, TRIM41, TRIM42,
TRIM44, TRIM45, TRIM46, TRIM47, TRIM49D1, TRIM5, TRIM52, TRIM54, TRIM55, TRIM56, TRIM58, TRIM59, TRIM6, TRIM6-TRIM34, TRIM61, TRIM62, TRIM63, TRIM65, TRIM66, TRIM67, TRIM68, TRIM69, TRIM7, TRIM71, TRIM72,
TRIM8, TRIM9, TRIML1, TRIML2, TRIO, TRIOBP, TRIP10, TRIP11, TRIP12, TRIP13, TRIP4, TRIP6, TRIQK, TRIR, TRIT1, TRMO, TRMT1, TRMT10A, TRMT10B, TRMT10C, TRMT11, TRMT112, TRMT13, TRMT1L, TRMT2A,
TRMT2B, TRMT44, TRMT5, TRMT6, TRMT61A, TRMT61B, TRMT9B, TRMU, TRNAU1AP, TRNP1, TRNT1, TROAP, TRPA1, TRPC1, TRPC3, TRPC4, TRPC4AP, TRPC6, TRPC7, TRPM1, TRPM2, TRPM3, TRPM4, TRPM6, TRPM7,
TRPM8, TRPS1, TRPT1, TRPV1, TRPV2, TRPV3, TRPV4, TRPV5, TRPV6, TRRAP, TRUB1, TRUB2, TSACC, TSBP1, TSC1, TSC2, TSC22D1, TSC22D2, TSC22D3, TSC22D4, TSEN15, TSEN2, TSEN34, TSEN54, TSFM,
TSG101, TSGA10, TSGA10IP, TSGA13, TSHB, TSHR, TSHZ1, TSHZ2, TSHZ3, TSKS, TSKU, TSLIG1, TSLIG2, TSLIG3A, TSLIG3B, TSLIG3C, TSLP, TSN, TSNARE1, TSNAX, TSNAX-DISC1, TSNAXIP1, TSPAN1, TSPAN10, TSPAN11,
TSPAN12, TSPAN13, TSPAN14, TSPAN15, TSPAN16, TSPAN17, TSPAN18, TSPAN19, TSPAN2, TSPAN3, TSPAN31, TSPAN32, TSPAN33, TSPAN4, TSPAN5, TSPAN7, TSPAN8, TSPAN9, TSPEAR, TSPO, TSPO2, TSPOAP1, TSPYL1, TSPYL2, TSPYL4,
TSPYL5, TSR1, TSR2, TSR3, TSSC4, TSSK3, TSSK6, TST, TSTD1, TSTD2, TSTD3P, TTBK1, TTBK2, TTC1, TTC12, TTC13, TTC14, TTC16, TTC17, TTC19, TTC21A, TTC21B, TTC23, TTC23L, TTC24,
TTC27, TTC28, TTC29, TTC3, TTC31, TTC32, TTC33, TTC34, TTC36, TTC38, TTC39A, TTC39B, TTC39C, TTC4, TTC5, TTC6, TTC7A, TTC7B, TTC8, TTC9, TTC9B, TTC9C, TTF1, TTF2, TTI1,
TTI2, TTK, TTL, TTLL1, TTLL10, TTLL11, TTLL12, TTLL13, TTLL2, TTLL3, TTLL4, TTLL5, TTLL6, TTLL7, TTLL8, TTLL9, TTN, TTPA, TTPAL, TTR, TTYH1, TTYH2, TTYH3, TUB, TUBA1A,
TUBA1B, TUBA1C, TUBA4A, TUBA4B, TUBA8, TUBAL3, TUBB, TUBB1, TUBB2A, TUBB2B, TUBB3, TUBB4A, TUBB4B, TUBB6, TUBB8, TUBD1, TUBE1, TUBG1, TUBG2, TUBGCP2, TUBGCP3, TUBGCP4, TUBGCP5, TUBGCP6, TUFM,
TUFT1, TULP1, TULP2, TULP3, TULP4, TUNAR, TUSC1, TUSC2, TUSC3, TUT1, TUT4, TUT7, TVP23A, TVP23B, TVP23C, TWF1, TWF2, TWIST1, TWIST2, TWNK, TWSG1, TXK, TXLNA, TXLNB, TXLNG,
TXN, TXN2, TXNDC11, TXNDC12, TXNDC15, TXNDC16, TXNDC17, TXNDC2, TXNDC5, TXNDC8, TXNDC9, TXNIP, TXNL1, TXNL4A, TXNL4B, TXNRD1, TXNRD2, TXNRD3, TYK2, TYMP, TYMS, TYMSOS, TYRO3, TYROBP, TYRP1,
TYSND1, TYW1, TYW1B, TYW2, TYW3, TYW5, TZMP1, U2AF1, U2AF1L4, U2AF2, U2SURP, UACA, UAP1, UAP1L1, UBA1, UBA2, UBA3, UBA5, UBA52, UBA6, UBA7, UBAC1, UBAC2, UBALD1, UBALD2,
UBAP1, UBAP1L, UBAP2, UBAP2L, UBASH3A, UBASH3B, UBB, UBC, UBE2A, UBE2B, UBE2C, UBE2D1, UBE2D2, UBE2D3, UBE2D4, UBE2E1, UBE2E2, UBE2E3, UBE2F, UBE2F-SCLY, UBE2G1, UBE2G2, UBE2H, UBE2I, UBE2J1,
UBE2J2, UBE2K, UBE2L3, UBE2L5, UBE2L6, UBE2M, UBE2N, UBE2O, UBE2Q1, UBE2Q2, UBE2Q2P16, UBE2QL1, UBE2R2, UBE2S, UBE2T, UBE2U, UBE2V1, UBE2V2, UBE2W, UBE2Z, UBE3A, UBE3B, UBE3C, UBE3D, UBE4A,
UBE4B, UBFD1, UBIAD1, UBL3, UBL4A, UBL4B, UBL5, UBL7, UBLCP1, UBN1, UBN2, UBOX5, UBP1, UBQLN1, UBQLN2, UBQLN3, UBQLN4, UBR1, UBR2, UBR3, UBR4, UBR5, UBR7, UBTD1, UBTD2,
UBTF, UBXN1, UBXN10, UBXN11, UBXN2A, UBXN2B, UBXN4, UBXN6, UBXN7, UBXN8, UCHL1, UCHL3, UCHL5, UCK1, UCK2, UCKL1, UCN, UCN2, UCP1, UCP2, UCP3, UEVLD, UFC1, UFD1, UFL1,
UFM1, UFSP1, UFSP2, UGCG, UGDH, UGGT1, UGGT2, UGP2, UGT1A6, UGT2A3, UGT2B10, UGT2B11, UGT2B15, UGT2B17, UGT2B28, UGT2B7, UGT3A1, UGT3A2, UGT8, UHMK1, UHRF1, UHRF2, UIMC1, ULBP1, ULBP2,
ULBP3, ULK1, ULK2, ULK3, ULK4, UMAD1, UMODL1, UMPS, UNC119, UNC119B, UNC13A, UNC13B, UNC13C, UNC13D, UNC45A, UNC50, UNC5A, UNC5B, UNC5C, UNC5CL, UNC5D, UNC79, UNC80, UNC93A, UNC93B1,
UNCX, UNG, UNK, UNKL, UPB1, UPF1, UPF2, UPF3A, UPF3B, UPK1B, UPK2, UPK3A, UPK3B, UPK3BL1, UPP1, UPP2, UPRT, UQCC1, UQCC2, UQCC3, UQCC4, UQCC5, UQCC6, UQCR10, UQCR11,
UQCRB, UQCRC1, UQCRC2, UQCRH, UQCRQ, URB1, URB2, URGCP, URGCP-MRPS24, URI1, URM1, UROD, UROS, USB1, USE1, USF1, USF2, USF3, USH1C, USH1G, USHBP1, USO1, USP1, USP10, USP11,
USP12, USP13, USP14, USP15, USP16, USP17L24, USP18, USP19, USP2, USP20, USP21, USP22, USP24, USP25, USP27X, USP28, USP29, USP3, USP30, USP31, USP32, USP33, USP34, USP35, USP36,
USP37, USP38, USP39, USP4, USP40, USP41P, USP42, USP43, USP44, USP45, USP46, USP47, USP48, USP49, USP5, USP50, USP51, USP53, USP54, USP6NL, USP7, USP8, USP9X, USPL1, UST,
UTF1, UTP11, UTP14A, UTP14C, UTP15, UTP18, UTP20, UTP23, UTP25, UTP3, UTP4, UTP6, UTRN, UTS2, UTS2B, UTY, UVRAG, UVSSA, UXS1, UXT, VAC14, VAMP1, VAMP2, VAMP3, VAMP4,
VAMP5, VAMP7, VAMP8, VANGL1, VANGL2, VAPA, VAPB, VARS1, VARS2, VASH1, VASH2, VASN, VASP, VAT1, VAT1L, VAV1, VAV2, VAV3, VAX1, VAX2, VBP1, VCAM1, VCAN, VCF1, VCF2,
VCL, VCP, VCPIP1, VCPKMT, VCX2, VDAC1, VDAC2, VDAC3, VDR, VEGFA, VEGFB, VEGFC, VENTX, VEPH1, VEZF1, VEZT, VGF, VGLL1, VGLL2, VGLL3, VGLL4, VHL, VIL1, VILL, VIM,
VIP, VIPAS39, VIPR1, VIPR2, VIRMA, VIT, VKORC1, VKORC1L1, VLDLR, VMA12, VMA21, VMA22, VMAC, VMO1, VMP1, VNN1, VNN2, VNN3P, VOPP1, VPREB1, VPS11, VPS13A, VPS13B, VPS13C, VPS13D,
VPS16, VPS18, VPS25, VPS26A, VPS26B, VPS26C, VPS28, VPS29, VPS33A, VPS33B, VPS35, VPS35L, VPS36, VPS37A, VPS37B, VPS37C, VPS37D, VPS39, VPS41, VPS45, VPS4A, VPS4B, VPS50, VPS51, VPS52,
VPS53, VPS54, VPS72, VPS8, VPS9D1, VRK1, VRK2, VRK3, VRTN, VSIG1, VSIG10, VSIG10L, VSIG10L2, VSIG2, VSIG4, VSIG8, VSIR, VSNL1, VSTM1, VSTM2A, VSTM2L, VSTM4, VSTM5, VSX1, VSX2,
VTA1, VTCN1, VTI1A, VTI1B, VTN, VWA1, VWA2, VWA3A, VWA3B, VWA5A, VWA5B1, VWA5B2, VWA7, VWA8, VWC2, VWC2L, VWCE, VWDE, VWF, VXN, WAC, WAPL, WARS1, WARS2, WAS,
WASF1, WASF2, WASF3, WASHC2A, WASHC2C, WASHC3, WASHC4, WASHC5, WASL, WBP1, WBP11, WBP1L, WBP2, WBP2NL, WBP4, WDCP, WDFY1, WDFY2, WDFY3, WDFY4, WDHD1, WDPCP, WDR1, WDR11, WDR12,
WDR13, WDR17, WDR18, WDR19, WDR20, WDR24, WDR25, WDR26, WDR27, WDR3, WDR31, WDR33, WDR35, WDR36, WDR37, WDR38, WDR4, WDR41, WDR43, WDR44, WDR45, WDR45B, WDR46, WDR47, WDR48,
WDR49, WDR5, WDR53, WDR54, WDR55, WDR59, WDR5B, WDR6, WDR62, WDR64, WDR7, WDR70, WDR72, WDR73, WDR74, WDR75, WDR76, WDR77, WDR81, WDR82, WDR83, WDR83OS, WDR87, WDR88, WDR89,
WDR90, WDR91, WDR97, WDSUB1, WDTC1, WEE1, WFDC1, WFDC10A, WFDC12, WFDC13, WFDC2, WFDC3, WFDC6, WFDC8, WFIKKN1, WFIKKN2, WFS1, WHAMM, WHR1, WHRN, WIF1, WIPF1, WIPF2, WIPF3, WIPI1,
WIPI2, WIZ, WLS, WNK1, WNK2, WNK3, WNK4, WNT1, WNT10A, WNT10B, WNT11, WNT16, WNT2, WNT2B, WNT3, WNT4, WNT5A, WNT5B, WNT7A, WNT7B, WNT9A, WNT9B, WRAP53, WRAP73, WRN,
WRNIP1, WSB1, WSB2, WSCD1, WSCD2, WT1, WTAP, WTIP, WWC1, WWC2, WWC3, WWOX, WWP1, WWP2, WWTR1, XAB2, XAF1, XAGE5, XBP1, XCL2, XDH, XG, XIAP, XIRP1, XIRP2,
XK, XKR4, XKR5, XKR6, XKR7, XKR8, XKR9, XPA, XPC, XPNPEP1, XPNPEP2, XPNPEP3, XPO1, XPO4, XPO5, XPO6, XPO7, XPOT, XPR1, XRCC1, XRCC2, XRCC3, XRCC4, XRCC5, XRCC6,
XRN1, XRN2, XRRA1, XTBD1, XXYLT1, XYLB, XYLT1, XYLT2, YAE1, YAF2, YAP1, YARS1, YARS2, YBEY, YBX1, YBX2, YBX3, YDJC, YEATS2, YEATS4, YES1, YIF1A, YIF1B, YIPF1, YIPF2,
YIPF3, YIPF4, YIPF5, YIPF6, YIPF7, YJU2, YJU2B, YKT6, YLPM1, YME1L1, YOD1, YPEL1, YPEL2, YPEL3, YPEL4, YPEL5, YRDC, YTHDC1, YTHDC2, YTHDF1, YTHDF2, YTHDF3, YWHAB, YWHAE, YWHAG,
YWHAH, YWHAQ, YWHAZ, YY1, YY1AP1, ZACN, ZAN, ZAP70, ZAR1, ZAR1L, ZBBX, ZBED1, ZBED11, ZBED3, ZBED4, ZBED5, ZBED6, ZBED8, ZBED8L, ZBP1, ZBTB1, ZBTB10, ZBTB11, ZBTB12, ZBTB14,
ZBTB16, ZBTB17, ZBTB18, ZBTB2, ZBTB20, ZBTB21, ZBTB22, ZBTB24, ZBTB25, ZBTB26, ZBTB3, ZBTB32, ZBTB33, ZBTB34, ZBTB35, ZBTB37, ZBTB38, ZBTB39, ZBTB4, ZBTB40, ZBTB41, ZBTB42, ZBTB43, ZBTB44, ZBTB45,
ZBTB46, ZBTB47, ZBTB48, ZBTB49, ZBTB5, ZBTB6, ZBTB7A, ZBTB7B, ZBTB7C, ZBTB8A, ZBTB8B, ZBTB9, ZC2HC1A, ZC2HC1B, ZC2HC1C, ZC3H10, ZC3H11A, ZC3H11B, ZC3H11D, ZC3H12A, ZC3H12B, ZC3H12C, ZC3H12D, ZC3H13, ZC3H14,
ZC3H15, ZC3H18, ZC3H3, ZC3H4, ZC3H6, ZC3H7A, ZC3H7B, ZC3H8, ZC3HAV1, ZC3HAV1L, ZC3HC1, ZC4H2, ZCCHC10, ZCCHC13, ZCCHC14, ZCCHC17, ZCCHC18, ZCCHC2, ZCCHC24, ZCCHC3, ZCCHC4, ZCCHC7, ZCCHC8, ZCCHC9, ZCRB1,
ZCWPW1, ZCWPW2, ZDBF2, ZDHHC1, ZDHHC11, ZDHHC12, ZDHHC13, ZDHHC14, ZDHHC16, ZDHHC17, ZDHHC18, ZDHHC19, ZDHHC2, ZDHHC20, ZDHHC21, ZDHHC22, ZDHHC23, ZDHHC24, ZDHHC3, ZDHHC4, ZDHHC5, ZDHHC6, ZDHHC7, ZDHHC8, ZDHHC9,
ZEB1, ZEB2, ZER1, ZFAND1, ZFAND2A, ZFAND2B, ZFAND3, ZFAND4, ZFAND5, ZFAND6, ZFAT, ZFC3H1, ZFHX2, ZFHX3, ZFHX4, ZFP1, ZFP14, ZFP2, ZFP28, ZFP30, ZFP36, ZFP36L1, ZFP36L2, ZFP37, ZFP41,
ZFP42, ZFP57, ZFP62, ZFP64, ZFP69, ZFP69B, ZFP82, ZFP90, ZFP91, ZFP91-CNTF, ZFPL1, ZFPM1, ZFPM2, ZFR, ZFR2, ZFTA, ZFTRAF1, ZFX, ZFY, ZFYVE1, ZFYVE16, ZFYVE19, ZFYVE21, ZFYVE26, ZFYVE27,
ZFYVE28, ZFYVE9, ZG16, ZG16B, ZGLP1, ZGPAT, ZGRF1, ZHX1, ZHX1-C8orf76, ZHX2, ZHX3, ZIC1, ZIC2, ZIC3, ZIC4, ZIC5, ZIM2, ZKSCAN1, ZKSCAN2, ZKSCAN3, ZKSCAN4, ZKSCAN5, ZKSCAN7, ZKSCAN8, ZMAT1,
ZMAT2, ZMAT3, ZMAT4, ZMAT5, ZMIZ1, ZMIZ2, ZMPSTE24, ZMYM1, ZMYM2, ZMYM3, ZMYM4, ZMYM5, ZMYM6, ZMYND10, ZMYND11, ZMYND12, ZMYND15, ZMYND19, ZMYND8, ZNF10, ZNF100, ZNF101, ZNF106, ZNF107, ZNF112,
ZNF114, ZNF117, ZNF12, ZNF121, ZNF124, ZNF132, ZNF133, ZNF134, ZNF136, ZNF138, ZNF14, ZNF140, ZNF141, ZNF142, ZNF143, ZNF146, ZNF148, ZNF154, ZNF155, ZNF16, ZNF160, ZNF165, ZNF169, ZNF17, ZNF174,
ZNF175, ZNF177, ZNF18, ZNF180, ZNF181, ZNF182, ZNF184, ZNF185, ZNF189, ZNF19, ZNF195, ZNF197, ZNF2, ZNF20, ZNF200, ZNF202, ZNF205, ZNF207, ZNF211, ZNF212, ZNF213, ZNF214, ZNF215, ZNF217, ZNF219,
ZNF22, ZNF221, ZNF222, ZNF223, ZNF224, ZNF225, ZNF226, ZNF227, ZNF229, ZNF23, ZNF230, ZNF232, ZNF233, ZNF234, ZNF235, ZNF236, ZNF239, ZNF24, ZNF248, ZNF25, ZNF250, ZNF251, ZNF253, ZNF254, ZNF256,
ZNF257, ZNF26, ZNF260, ZNF263, ZNF264, ZNF266, ZNF267, ZNF268, ZNF273, ZNF274, ZNF275, ZNF276, ZNF277, ZNF28, ZNF280A, ZNF280B, ZNF280C, ZNF280D, ZNF281, ZNF282, ZNF283, ZNF284, ZNF285, ZNF286A, ZNF287,
ZNF292, ZNF296, ZNF3, ZNF30, ZNF300, ZNF302, ZNF304, ZNF311, ZNF316, ZNF317, ZNF318, ZNF319, ZNF32, ZNF320, ZNF321P, ZNF322, ZNF324, ZNF324B, ZNF326, ZNF329, ZNF331, ZNF333, ZNF334, ZNF335, ZNF337,
ZNF33A, ZNF33B, ZNF34, ZNF341, ZNF343, ZNF345, ZNF346, ZNF347, ZNF35, ZNF350, ZNF354A, ZNF354B, ZNF354C, ZNF358, ZNF362, ZNF365, ZNF366, ZNF367, ZNF37A, ZNF382, ZNF383, ZNF384, ZNF385A, ZNF385B, ZNF385C,
ZNF385D, ZNF391, ZNF394, ZNF395, ZNF396, ZNF397, ZNF398, ZNF404, ZNF407, ZNF408, ZNF41, ZNF410, ZNF414, ZNF416, ZNF417, ZNF418, ZNF419, ZNF420, ZNF423, ZNF425, ZNF426, ZNF428, ZNF429, ZNF43, ZNF430,
ZNF431, ZNF432, ZNF433, ZNF436, ZNF438, ZNF439, ZNF44, ZNF440, ZNF441, ZNF442, ZNF443, ZNF444, ZNF445, ZNF446, ZNF449, ZNF45, ZNF451, ZNF454, ZNF460, ZNF461, ZNF462, ZNF467, ZNF468, ZNF470, ZNF471,
ZNF473, ZNF474, ZNF48, ZNF480, ZNF483, ZNF484, ZNF485, ZNF486, ZNF487, ZNF488, ZNF490, ZNF491, ZNF492, ZNF493, ZNF496, ZNF497, ZNF500, ZNF501, ZNF502, ZNF503, ZNF506, ZNF507, ZNF510, ZNF511, ZNF511-PRAP1,
ZNF512, ZNF512B, ZNF513, ZNF514, ZNF516, ZNF517, ZNF518A, ZNF518B, ZNF519, ZNF521, ZNF524, ZNF525, ZNF526, ZNF527, ZNF528, ZNF529, ZNF530, ZNF532, ZNF536, ZNF540, ZNF541, ZNF543, ZNF544, ZNF546, ZNF547,
ZNF548, ZNF549, ZNF550, ZNF551, ZNF552, ZNF554, ZNF555, ZNF556, ZNF557, ZNF558, ZNF559, ZNF561, ZNF562, ZNF563, ZNF564, ZNF565, ZNF566, ZNF567, ZNF568, ZNF569, ZNF57, ZNF570, ZNF571, ZNF572, ZNF573,
ZNF574, ZNF575, ZNF576, ZNF577, ZNF578, ZNF579, ZNF580, ZNF581, ZNF582, ZNF583, ZNF584, ZNF585A, ZNF585B, ZNF586, ZNF587, ZNF587B, ZNF589, ZNF592, ZNF593, ZNF594, ZNF595, ZNF596, ZNF597, ZNF598, ZNF599,
ZNF600, ZNF605, ZNF606, ZNF607, ZNF608, ZNF609, ZNF610, ZNF611, ZNF613, ZNF614, ZNF615, ZNF616, ZNF618, ZNF619, ZNF620, ZNF621, ZNF622, ZNF623, ZNF624, ZNF625, ZNF625-ZNF20, ZNF626, ZNF627, ZNF628, ZNF629,
ZNF630, ZNF638, ZNF639, ZNF641, ZNF644, ZNF646, ZNF648, ZNF649, ZNF652, ZNF653, ZNF654, ZNF655, ZNF66, ZNF660, ZNF662, ZNF664, ZNF665, ZNF667, ZNF668, ZNF669, ZNF670, ZNF670-ZNF695, ZNF671, ZNF672, ZNF674,
ZNF675, ZNF677, ZNF678, ZNF680, ZNF681, ZNF682, ZNF683, ZNF684, ZNF687, ZNF688, ZNF689, ZNF69, ZNF691, ZNF692, ZNF695, ZNF696, ZNF697, ZNF699, ZNF7, ZNF70, ZNF700, ZNF701, ZNF703, ZNF704, ZNF705A,
ZNF705EP, ZNF706, ZNF707, ZNF708, ZNF709, ZNF71, ZNF710, ZNF711, ZNF713, ZNF714, ZNF717, ZNF718, ZNF721, ZNF724, ZNF726, ZNF728, ZNF730, ZNF732, ZNF736, ZNF737, ZNF738, ZNF74, ZNF740, ZNF746, ZNF747,
ZNF749, ZNF750, ZNF75A, ZNF75D, ZNF76, ZNF761, ZNF763, ZNF764, ZNF765, ZNF766, ZNF768, ZNF77, ZNF770, ZNF771, ZNF772, ZNF773, ZNF774, ZNF775, ZNF776, ZNF778, ZNF780A, ZNF780B, ZNF781, ZNF782, ZNF783,
ZNF784, ZNF785, ZNF786, ZNF787, ZNF788P, ZNF789, ZNF79, ZNF790, ZNF791, ZNF792, ZNF793, ZNF799, ZNF8, ZNF800, ZNF804A, ZNF804B, ZNF805, ZNF808, ZNF81, ZNF813, ZNF814, ZNF816, ZNF821, ZNF823, ZNF827,
ZNF829, ZNF83, ZNF830, ZNF835, ZNF836, ZNF837, ZNF839, ZNF84, ZNF841, ZNF843, ZNF844, ZNF845, ZNF846, ZNF85, ZNF850, ZNF852, ZNF853, ZNF860, ZNF862, ZNF865, ZNF875, ZNF878, ZNF879, ZNF880, ZNF888,
ZNF891, ZNF91, ZNF92, ZNF93, ZNF98, ZNF99, ZNFX1, ZNG1A, ZNG1B, ZNG1C, ZNG1E, ZNHIT1, ZNHIT2, ZNHIT3, ZNHIT6, ZNRD2, ZNRF1, ZNRF2, ZNRF3, ZNRF4, ZP1, ZP2, ZP3, ZPBP, ZPBP2,
ZPLD1, ZPR1, ZRANB1, ZRANB2, ZRANB3, ZRSR2, ZSCAN10, ZSCAN12, ZSCAN16, ZSCAN18, ZSCAN2, ZSCAN20, ZSCAN21, ZSCAN22, ZSCAN23, ZSCAN25, ZSCAN26, ZSCAN29, ZSCAN30, ZSCAN31, ZSCAN32, ZSCAN5A, ZSCAN5B, ZSCAN5C, ZSCAN9,
ZSWIM1, ZSWIM2, ZSWIM3, ZSWIM4, ZSWIM5, ZSWIM6, ZSWIM7, ZSWIM8, ZSWIM9, ZUP1, ZW10, ZWILCH, ZWINT, ZXDA, ZXDB, ZXDC, ZYG11A, ZYG11B, ZYX, ZZEF1, ZZZ3

Transcription factor: GATA2 (GATA binding protein 2)
